Organism: Homo sapiens
Source: miEAA, GO Annotations indirect mature

microRNAs (87):
hsa-miR-106a-5p, hsa-miR-1260a, hsa-miR-519d-3p, hsa-miR-6868-5p, hsa-miR-148a-3p, hsa-miR-548am-5p, hsa-miR-106b-5p, hsa-miR-5680, hsa-miR-548f-5p, hsa-miR-548x-5p, hsa-miR-215-5p, hsa-miR-548c-5p, hsa-miR-4477a, hsa-miR-892b, hsa-miR-1260b, hsa-miR-16-5p, hsa-miR-506-5p, hsa-miR-548j-5p, hsa-miR-301b-3p, hsa-miR-20a-5p, hsa-miR-559, hsa-miR-495-3p, hsa-miR-3156-3p, hsa-miR-490-3p, hsa-miR-7-2-3p,
hsa-miR-548ad-5p, hsa-miR-548ay-5p, hsa-miR-548h-5p, hsa-miR-548ak, hsa-miR-548ar-5p, hsa-miR-4798-3p, hsa-miR-548a-5p, hsa-miR-4295, hsa-miR-188-3p, hsa-miR-335-5p, hsa-miR-3666, hsa-miR-892c-5p, hsa-miR-93-5p, hsa-miR-548i, hsa-miR-548ae-5p, hsa-miR-513b-5p, hsa-miR-6755-3p, hsa-miR-130a-3p, hsa-miR-221-5p, hsa-miR-6815-3p, hsa-miR-548o-5p, hsa-miR-409-3p, hsa-miR-548d-5p, hsa-miR-548n, hsa-miR-548bb-5p,
hsa-miR-454-3p, hsa-miR-548ap-5p, hsa-miR-548as-5p, hsa-miR-520h, hsa-miR-130b-3p, hsa-miR-519b-3p, hsa-miR-192-5p, hsa-miR-125b-1-3p, hsa-miR-148b-3p, hsa-miR-520g-3p, hsa-miR-193b-3p, hsa-miR-7-1-3p, hsa-miR-548au-5p, hsa-miR-8073, hsa-miR-526b-3p, hsa-miR-17-5p, hsa-miR-548aq-5p, hsa-miR-382-5p, hsa-miR-510-3p, hsa-miR-548w, hsa-miR-519c-3p, hsa-miR-548b-5p, hsa-miR-301a-3p, hsa-miR-548aj-5p, hsa-miR-5688,
hsa-miR-4719, hsa-miR-548ab, hsa-miR-222-5p, hsa-miR-519a-3p, hsa-miR-302a-5p, hsa-miR-20b-5p, hsa-miR-3680-5p, hsa-miR-548y, hsa-miR-582-3p, hsa-miR-203a-3p, hsa-miR-548g-5p, hsa-miR-615-3p

microRNA set: regulation of intracellular calcium activated chloride channel activity (GO:1902938)
